Organism: Homo sapiens
Source: ChEA3 tissue library, lymphatic
Content: genes co-expressed with the factor in samples of this tissue

Co-expressed genes (299):
MBNL3, HAVCR1, AL022344.2, FREM2, RP11-601H16.1, GPR15LG, CTC-339O9.2, SLC39A2, S100G, DHRS2, GUCA2A, CTD-2269E23.3, TRIM33, KRT20, CRH, PRLR, PTPRR, CYCSP6, RP11-138C24.2, FAHD2P1, RP11-84C10.1, TDRD1, FZD5, PLA2G2F, AP000705.6,
SOX14, ACE2, RP11-42L13.3, CST6, PCDH10, HOXA13, AC008132.14, ADGRF4, CHIAP3, ELF5, ANGPT4, PSORS1C2, SACK1B, HYAL6P, RP3-377O6.2, AC091492.2, UPK1B, CYP2J2, MYCL, MAGEA5P, ASIC5, RP11-643A5.1, ZNF619P1, DLGAP1, RP11-100E13.3,
BMP3, SP6, ATG3P1, RP11-959I15.1, RP11-557C9.1, CYP4Z2P, SCNN1G, CHCHD3P2, RP11-30B1.1, NIPA2P2, RP11-536C10.26, CTC-559E9.13, NIPAL1, PSCA, DENND4C, RP11-143H17.1, HMGCS2, AMOT, TOX3, CTD-2299E8.1, SLC30A2, ACOX1, ACER2, FERMT1, PADI3,
CEACAMP5, RP11-42L13.2, RPL7L1P2, RP4-591B8.3, C7orf33, RP11-184J23.2, SKP2, RP11-56H7.2, VSIG2, BNIP3P24, GFPT1, NEBL, GRHL1, CTD-2138O14.1, ADAM10, AC024067.1, NBPF22P, FAM8A4P, VGLL1, HCAR1, CFAP47, NOP56P2, PPARG, IGFBP3, CTB-167G5.6,
NPPB, NF1P11, TMEM229A, MAGEA8, UPK3A, LRRC19, CERS3, NFYAP1, RP11-472F14.4, PLEKHG6, CTD-2542C24.14, RP11-288C17.3, HSPD1P6, OLR1, NECTIN4, RP11-98E6.1, GRHL3, SOWAHB, PTPRM, ZNF91, TRHDE, RP11-288C17.1, FMO9P, NF1P4, ISM2,
PKHD1, RP11-1217F2.22, RP11-108N13.1, SLC7A15P, QSER1, SLC38A4, MAN1A2, BNIP3P16, CDCA4P4, SLC11A2, RP5-862P8.2, NET1, MIA2, TASOR2, DPRX, RP13-157F18.2, FSCB, CCNYL2, TMEM45B, IGSF3, SYT16, FXYD3, KCNK5, UNC13C, CD24,
OR7E4P, ATP12A, MKRN5P, CIMAP3, RP11-611O2.6, HSD3B1, SPAM1, R3HDM2P1, RPS20P23, SLC52A3, HSPE1P11, SPINT1, TOMM34, RP5-1173P7.1, GPLD1, AC000041.8, MORF4L1P7, PKD1L1, GATM, MRPL57P1, DNMT3B, CDH1, PEX13, RP11-614F17.1, RPL31P20,
MTND1P21, RPL7P29, SOWAHC, MDM2, SEPTIN8, PITX2, ZNF732, NHLH2, ITGB6, EDA2R, LSP1P3, AC005229.5, EVPL, DNAJC3, PPM1H, CTD-2533G20.1, SYTL5, SKIL, FLRT3, PGCKA1, AMMECR1LP1, GLDC, HMGB1P16, RP11-407N17.3, RP11-777B9.5,
UPK3B, PTBP3, CPAMD8, AXDND1, AC009310.1, ERBB3, NF1, PTPN20CP, UGGT2, AC104451.2, TFRC, ELF3, CHIA, OR7E62P, BRAF, ARID3A, PPP6R3, LIPG, CD46, MED15P1, PBRM1, C1QTNF3, SLC5A3, AP000705.8, VGLL3,
NIPAL4, RPL5P16, GPR78, SUMO2P2, RP11-174N3.4, NPY4R2, MIX23P3, GABRE, NDUFS5P4, SLC60A2, SLC23A2, PPP1R3C, FAT1, CGN, TRIM71, BICDL2, ARF1P3, ANO6, NHERF4, RP4-789D17.4, ZNF826P, BSNDP1, NECTIN1, THBS2, PM20D1,
FAM3B, GPAM, CTD-2046J7.1, RAX2, CD2AP, CSDE1, AP001425.14, MTND4P4, FYTTD1P1, CLDN4, CDKL5, FNDC3B, RP11-384L8.2, KB-1073A2.1, CCSER1, GUSBP12, RP11-575G13.2, ZNF682, MDFI, STAU1, SMARCA1, PTPN21, VEGFA, TPM3P9, F11R,
GAREM1, BAMBI, ACSM3, RALBP1, DLX5, EGLN3P1, BRINP2, DSCR4, NUDT19P5, MNS1, ATP7B, NDUFS5P1, TSC22D2, SLC26A2, ST13P14, PLS1, ACKR2, REN, ARSDP1, MINDY2, CSPP1, ATP5PDP4, UQCRHP2, HS3ST5

Transcription factor: ZNF486 (zinc finger protein 486)
